Curated Gene Ontology annotations of one organism
Evidence codes: ISS sequence or structural similarity

host cell plasma membrane (cellular component, GO:0020002)
- env (Envelope glycoprotein gp160): located in, ISS

clathrin-dependent endocytosis of virus by host cell (biological process, GO:0075512)
- env: involved in, ISS

fusion of virus membrane with host plasma membrane (biological process, GO:0019064)
- env: involved in, ISS

viral protein processing (biological process, GO:0019082)
- env: involved in, ISS

virion attachment to host cell (biological process, GO:0019062)
- env: involved in, ISS

Organism: Human immunodeficiency virus type 1 (SC ISOLATE)
